Organism: Homo sapiens
Source: MSigDB 2026.2.Hs, GO biological process

Members (182):
POSTN, YY1, TNN, CYFIP2, MIR19B1, GDI1, CDH2, PPARA, CTTN, PUM2, CPNE5, NRP2, SIN3A, SNX32, CLSTN3, DSCAM, SPP1, RNF6, PDLIM5, VEGFA, NEDD4L, SEMA5A, ARHGAP4, EFNA5, KMT2D,
VIM, DCAF13, CTDP1, PRKN, ARIH2, DNM2, CDKL5, PLAA, MAP1B, BCL11A, RASAL1, TWF2, BDNF, TRPC5, EDNRA, RIMS2, MEGF8, RAB21, MEIS1, MT3, SOX9, ALCAM, SEMA3G, TOMM70, WASF1,
USP9X, SLIT1, SLC39A12, MIR19A, GSK3A, GOLGA4, C9orf72, CPNE1, CYFIP1, NPR2, ITSN2, RARG, SMAD7, PPP3CB, CLASP2, APOE, EPHA7, FLRT3, CACNG7, MIR199A1, SYT3, MAP3K13, ABL1, S100B, NRN1L,
ZFYVE27, MIR208A, MACF1, OLFM1, RIMS1, TRPV2, MAP2, CAV3, CDH1, SEMA3A, SEMA7A, FGF13, IMPACT, DCLK1, PRKG1, APP, SEMA6C, OSTN, DCC, SYT17, RGMA, SYT2, MIR199B, CDK5, FOXP1,
SEMA4D, NRN1, ANAPC2, SLC9A6, TRIM46, RGS2, ULK2, NPPA, UNC13A, L1CAM, MAG, EDN2, AUTS2, POU4F2, CPNE6, CXCL12, SMURF1, MIR23A, PLXNA3, SORBS2, DISC1, CPNE8, G6PD, KIAA0319, SYT1,
CTNNB1, BMPR2, SEMA5B, TSC22D4, PAK1, ITGA4, ST8SIA2, CDKL3, PRICKLE1, ADCY10, MIR24-1, SEMA6D, GSK3B, MIR195, RNF157, PAFAH1B1, GATA4, ADNP, SSNA1, MAPT, SHTN1, COBL, IGF1, EDN1, BSG,
FOXL2, LIMK1, MUL1, PTPRS, NTN1, RTN4R, NRP1, JUP, ISLR, NRCAM, SYT4, EIF2AK4, RUFY3, TMEM108, CPNE9, SLIT3, RTN4, CTDSPL2, FLRT1, SLIT2, DIP2B, RGS4, EDN3, SLC23A2, SH3GL2,
ULK1, AKAP6, ISLR2, LLPH, SEMA3F, NLGN3, PLXNA4

Gene set: GOBP_DEVELOPMENTAL_CELL_GROWTH
developmental cell growth
Exact source: GO:0048588
